Mature neuron, Undefined
Mus musculus, CellMarker 2.0

Papers: Regulatory Variant rs2535629 in ITIH3 Intron Confers Schizophrenia Risk By Regulating CTCF Binding and SFMBT1 Expression. Advanced science (Weinheim, Baden-Wurttemberg, Germany) 2022 (PMID 34978167)
Tissue: Undefined
Condition: normal

Marker genes (1):
- Map2 (microtubule-associated protein 2): experiment (PMID 34978167)
